microRNA set: interleukin-6 production
Species: Mus musculus
Database: miEAA, miRPathDB GO Biological process mature

microRNAs (2):
- mmu-miR-186-5p
- mmu-miR-142a-5p
